GO0010001 glial cell differentiation
Rattus norvegicus, miEAA, miRWalk GO mature

microRNAs (8):
rno-miR-320-3p, rno-miR-290, rno-miR-133b-3p, rno-miR-34a-5p, rno-miR-1-3p, rno-miR-206-3p, rno-miR-124-3p, rno-miR-133a-3p
